Organism: Homo sapiens
Source: Gene Ontology annotations
Aspect: molecular function
Evidence codes: IBA biological aspect of ancestor; IDA direct assay; IEA electronic annotation; IMP mutant phenotype

Genes annotated directly (2):
- ADPRH: enables, IDA PMID:30472116; IMP PMID:8349667; IEA; IBA
- ADPRHL1 (ADP-ribosylhydrolase like 1): enables, IEA

GO term: ADP-ribosylarginine-[protein] hydrolase activity
Catalysis of the reactions: H2O + N(omega)-(ADP-D-ribosyl)-L-arginyl-[protein] = ADP-D-ribose + L-arginyl-[protein], and H2O + N(omega)-(ADP-D-ribosyl)-L-arginine = ADP-D-ribose + L-arginine.
Identifier: GO:0003875
Synonyms: ADP-ribosylarginine hydrolase activity; ADPribosylarginine hydrolase activity
Parent terms: is a hydrolase activity, hydrolyzing N-glycosyl compounds; is a catalytic activity, acting on a protein
